positive regulation of cell motility
Gallus gallus, Gene Ontology annotations

Any process that activates or increases the frequency, rate or extent of cell motility.

Identifier: GO:2000147
Synonyms: positive regulation of cell locomotion; positive regulation of movement of a cell
Parent terms: is a positive regulation of locomotion; is a positive regulation of cellular process; is a regulation of cell motility
Regulates: positively regulates cell motility
Child terms with annotated genes: positive regulation of cell migration (277); positive regulation of cilium-dependent cell motility (2)
Aspect: biological process
Evidence codes: IBA biological aspect of ancestor; IEA electronic annotation; ISS sequence or structural similarity

Genes annotated directly (3):
- CFAP20 (cilia and flagella associated protein 20): involved in, ISS
- NTN1 (netrin 1): involved in, ISS
- PHPT1 (phosphohistidine phosphatase 1): involved in, IBA

Genes annotated directly: involved in, IEA (7):
- C1QTNF8 (C1q and TNF related 8)
- CCDC25 (coiled-coil domain containing 25)
- CSF1R (colony stimulating factor 1 receptor)
- LOC101750560 (uncharacterized LOC101750560)
- PTRF (polymerase I and transcript release factor)
- TRIM32 (tripartite motif containing 32)
- TWIST1 (twist family bHLH transcription factor 1)

Further genes annotated to more specific terms (275):
PGF, DNM1L, HDAC9, RHOC, PIK3CG, CXCR4, ZNF609, CPNE3, SH3RF2, ITGB3, PAK1, PLK2, ADAM17, SEMA4G, DOCK7, MYOC, MOSPD2, RAC1, SHTN1, IL12A, FGFBP1, IQSEC1, PRKD1, TGFBR2, FGF2,
FGF1, FAM107A, STK4, EDN3, SEMA3G, RIPOR1, E1BRA4, CCR5, PPM1F, P4HB, BAG4, ROCK2, SWAP70, LRRC15, NOS3, JAM2, PIK3C2A, EDN2, ITGB1, PDGFD, FERMT2, ARHGEF39, ATVR1, BMP7, SEMA6A,
RACK1, SEMA3C, FERMT1, GPI, THBS1, MADCAM1, PLA2G7, SRC, VEGFA, STK39, TREM2, SEMA6B, RAB11A, GATA3, SEMA5A, CFAP69, MYLK, FLT4, ATOH8, FBXO5, SEMA6D, DAB2, XG, ZNF703, SPRY2,
HAS2, PLVAP, SACK1H, PTK2B, CREB3L4, RHOJ, PDCD6, GREM1, FGR, PDCD10, RAB40B, ARF6, INFG, CTSH, CRKL, SEMA5B, BMP4, A0A8V0ZVA9, CD74, RREB1, ENPP2, DOCK4, FGF10, HSPA5, ACTN4,
CDH5, EGFR, SDCBP, P2RX4, S100A14, DOCK5, VIM, RAP2A, KIF20B, AKT3, PIK3CD, HSPA8, GATA2, C1QBP, PLCG1, JCAD, HMOX1, CEMIP, PLCG2, TRADD, EPHA2, CMKLR1, MMP9, GRB7, PECAM1,
DDR2, PLCG1L, VIL1, LAMC2, HGF, HDAC7, CASS4, CEP43, EPHA1, CAV1, CCL31, SEMA3E, CCL30B, HOMER3, EPB41L4B, ETS1, CASP8, FER, ADRA2A, NCKAP1L, SEMA3F, SEMA3B, RET, PRKCA, DOCK8,
SEMA3A, SEMA4B, FLT1, VEGFC, CBLL1, SEMA3D, NRP1, TBX20, PDGFC, FERMT3, ATP5B, HBEGF, EGF, STAT3, TGFB2, CCL29, DMTN, ANGPTL3, RIN2, RIPOR2, CCR2, ANO6, IGF1R, IGFBP5, NTRK3,
LYVE1, MAZ, WNT5B, NEDD9, GPLD1, SEMA6C, DAPK2, GPNMB, CALR, COL1A1, TRPV4, ROR2, ZC3H12A, DDRGK1, LOC107049953, SEMA3DL, SOD2, SEMA4D, F7, WNK1, MTOR, PODXL, KIT, HSPB1, FN1,
CX3CL1, CAPN7, KDR, HRAS, FOXP1, ANGPT4, FUT4, IGF1, RELN, UBE2I, RLTPR, PRDM14, PDGFRB, SEMA7A, ITGA6, LGALS3, PRKCE, BMPR2, ITGB1BP1, FGFR1, GAS6, CCLI8, DAB2IP, PINK1, ITGAV,
S100A11, EPHA4, ANXA1, ASCL2, ADAMTS1, SUN2, SIRT1, INSR, SRPX2, NR4A3, ADAM9, NOTCH1, CARMIL1, ABL1, MSTN, CYR61, ATM, CDC42, MCU, HIF1A, A0A8V0XX09, EPHB2, LAMB1, PTK2, AGT,
SOX9, LGR6, PTPRC, MYO1C, SMO, SMOC2, BCAR1, TGFB3, PDGFB, TEK, RAPGEF2, GPER1, CD99, BSG, LGMN, FADD, THY1, APP, ADAM10, CCLL33, FZD4, VEGFRKDRL, BMP2, FGF16, ADAM8
